Organism: Mus musculus
Source: MSigDB 2026.2.Mm, Mammalian Phenotype Ontology

Members (41):
- Abl1 (Abl proto-oncogene 1, non-receptor tyrosine kinase)
- Arid5b (AT-rich interaction domain 5B)
- Asxl1 (ASXL transcriptional regulator 1)
- Atm (ataxia telangiectasia mutated)
- Bcl10 (B cell leukemia/lymphoma 10)
- Ccr7 (C-C motif chemokine receptor 7)
- Cdk6 (cyclin dependent kinase 6)
- Clec4a2 (C-type lectin domain family 4, member a2)
- Col10a1 (collagen, type X, alpha 1)
- Copa (coatomer protein complex subunit alpha)
- Diaph1 (diaphanous related formin 1)
- Dnajc3 (DnaJ heat shock protein family (Hsp40) member C3)
- Dock10 (dedicator of cytokinesis 10)
- Dock2 (dedicator of cyto-kinesis 2)
- Ebf1 (early B cell factor 1)
- Fnip1 (folliculin interacting protein 1)
- Gnai2 (G protein subunit alpha i2)
- Gpr174 (G protein-coupled receptor 174)
- Ikzf1 (IKAROS family zinc finger 1)
- Il2 (interleukin 2)
- Il6st (interleukin 6 signal transducer)
- Jak3 (Janus kinase 3)
- Klhl6 (kelch-like 6)
- Lag3 (lymphocyte-activation gene 3)
- Lck (lck proto-oncogene, Src family tyrosine kinase)
- Mdm4 (MDM4 regulator of p53)
- Nfkbia (nuclear factor of kappa light polypeptide gene enhancer in B cells inhibitor, alpha)
- Nos2 (nitric oxide synthase 2, inducible)
- Npy1r (neuropeptide Y receptor Y1)
- Pax5 (paired box 5)
- Ptprc (protein tyrosine phosphatase receptor type C)
- Rasgrp1 (RAS guanyl releasing protein 1)
- Sesn1 (sestrin 1)
- Sgpl1 (sphingosine phosphate lyase 1)
- Spns2 (SPNS lysolipid transporter 2, sphingosine-1-phosphate)
- Stk4 (serine/threonine kinase 4)
- Tcf3 (transcription factor 3)
- Tnfsf13b (tumor necrosis factor (ligand) superfamily, member 13b)
- Tpp2 (tripeptidyl peptidase II)
- Twsg1 (twisted gastrulation BMP signaling modulator 1)
- Zeb1 (zinc finger E-box binding homeobox 1)

Set: MP_INCREASED_SINGLE_POSITIVE_T_CELL_NUMBER
greater number of T cells bearing either CD4 or CD8 markers on their surface
Exact source: MP:0008082
